Organism: Mus musculus
Source: MSigDB 2026.2.Mm, Reactome pathways

Members (9):
Megf11, Plec, Itga6, Dst, Itgb4, Cd151, Krt5, Col17a1, Krt14

Set: REACTOME_TYPE_I_HEMIDESMOSOME_ASSEMBLY
Type I hemidesmosome assembly
Exact source: R-MMU-446107
